Organism: Homo sapiens
Source: miEAA, miRTarBase mature

microRNAs (1):
- hsa-miR-150-5p

microRNA set: PTPRR
